# ammonium import across plasma membrane (GO:0140157)

Organism: Mus musculus
Source: miEAA, GO Annotations indirect mature

microRNAs (3):
- mmu-miR-7b-5p
- mmu-miR-24-3p
- mmu-miR-324-3p
